# protein modification by small protein removal

Organism: Sus scrofa
Source: Gene Ontology annotations
Aspect: biological process
Evidence codes: IEA electronic annotation

A protein modification process in which one or more covalently attached groups of a small protein, such as ubiquitin or a ubiquitin-like protein, are removed from a target protein.

Genes annotated directly (1):
- SENP6 (SUMO specific peptidase 6): involved in, IEA

Further genes annotated to more specific terms (105):
- A0A286ZRB2
- A0A287BBW6
- A0A287BGM8
- A0A8W4FD34
- ABRAXAS2 (abraxas 2, BRISC complex subunit)
- ATXN3 (ataxin 3)
- BRCC3 (BRCA1/BRCA2-containing complex subunit 3)
- COPS2 (COP9 signalosome subunit 2)
- COPS4 (COP9 signalosome subunit 4)
- COPS5 (COP9 signalosome subunit 5)
- COPS6 (COP9 signalosome subunit 6)
- COPS7A (COP9 signalosome subunit 7A)
- COPS8 (COP9 signalosome subunit 8)
- CYLD (CYLD lysine 63 deubiquitinase)
- DESI1 (desumoylating isopeptidase 1)
- F1RTE2
- GPS1 (G protein pathway suppressor 1)
- HINT1 (histidine triad nucleotide binding protein 1)
- I3LHI4
- I3LMY9
- JOSD1 (Josephin domain containing 1)
- JOSD2 (Josephin domain containing 2)
- LOC100515534 (ubiquitin carboxyl-terminal hydrolase 42)
- LOC100626328 (ubiquitin carboxyl-terminal hydrolase 17-like protein 6)
- LOC106506400 (COP9 signalosome complex subunit 7b)
- LOC110258488 (ubiquitin carboxyl-terminal hydrolase 17-like protein 6)
- MINDY3 (MINDY lysine 48 deubiquitinase 3)
- MINDY4 (MINDY lysine 48 deubiquitinase 4)
- MINDY4B (MINDY family member 4B)
- OTUB1 (OTU deubiquitinase, ubiquitin aldehyde binding 1)
- OTUB2 (OTU deubiquitinase, ubiquitin aldehyde binding 2)
- OTUD1 (OTU deubiquitinase 1)
- OTUD3 (OTU deubiquitinase 3)
- OTUD4 (OTU deubiquitinase 4)
- OTUD5 (OTU deubiquitinase 5)
- OTUD6A (OTU deubiquitinase 6A)
- OTUD6B (OTU deubiquitinase 6B)
- OTUD7A (OTU deubiquitinase 7A)
- OTUD7B (OTU deubiquitinase 7B)
- OTULIN (OTU deubiquitinase with linear linkage specificity)
- PSMD14 (proteasome 26S subunit, non-ATPase 14)
- SENP1 (SUMO specific peptidase 1)
- SENP2 (SUMO specific peptidase 2)
- SENP3 (SUMO specific peptidase 3)
- SENP5 (SUMO specific peptidase 5)
- SENP7 (SUMO specific peptidase 7)
- SENP8 (SUMO peptidase family member, NEDD8 specific)
- SHMT2 (serine hydroxymethyltransferase 2)
- SPATA2 (spermatogenesis associated 2)
- STAMBP (STAM binding protein)
- STAMBPL1 (STAM binding protein like 1)
- TNFAIP3 (TNF alpha induced protein 3)
- UCHL1 (ubiquitin C-terminal hydrolase L1)
- UCHL3 (ubiquitin C-terminal hydrolase L3)
- UCHL5 (ubiquitin C-terminal hydrolase L5)
- USP1 (ubiquitin specific peptidase 1)
- USP10 (ubiquitin specific peptidase 10)
- USP11 (ubiquitin specific peptidase 11)
- USP12 (ubiquitin specific peptidase 12)
- USP13 (ubiquitin specific peptidase 13)
- USP14 (ubiquitin specific peptidase 14)
- USP15 (ubiquitin specific peptidase 15)
- USP16 (ubiquitin specific peptidase 16)
- USP18 (ubiquitin specific peptidase 18)
- USP19 (ubiquitin specific peptidase 19)
- USP2 (ubiquitin specific peptidase 2)
- USP20 (ubiquitin specific peptidase 20)
- USP21 (ubiquitin specific peptidase 21)
- USP22 (ubiquitin specific peptidase 22)
- USP24 (ubiquitin specific peptidase 24)
- USP25 (ubiquitin specific peptidase 25)
- USP27X (ubiquitin specific peptidase 27 X-linked)
- USP28 (ubiquitin specific peptidase 28)
- USP3 (ubiquitin specific peptidase 3)
- USP30 (ubiquitin specific peptidase 30)
- USP31 (ubiquitin specific peptidase 31)
- USP32 (ubiquitin specific peptidase 32)
- USP33 (ubiquitin specific peptidase 33)
- USP34 (ubiquitin specific peptidase 34)
- USP35 (ubiquitin specific peptidase 35)
- USP36 (ubiquitin specific peptidase 36)
- USP37 (ubiquitin specific peptidase 37)
- USP38 (ubiquitin specific peptidase 38)
- USP39 (ubiquitin specific peptidase 39)
- USP4 (ubiquitin specific peptidase 4)
- USP40 (ubiquitin specific peptidase 40)
- USP43 (ubiquitin specific peptidase 43)
- USP44 (ubiquitin specific peptidase 44)
- USP45 (ubiquitin specific peptidase 45)
- USP46 (ubiquitin specific peptidase 46)
- USP47 (ubiquitin specific peptidase 47)
- USP48 (ubiquitin specific peptidase 48)
- USP49 (ubiquitin specific peptidase 49)
- USP5 (ubiquitin specific peptidase 5)
- USP50 (ubiquitin specific peptidase 50)
- USP51 (ubiquitin specific peptidase 51)
- USP53 (ubiquitin specific peptidase 53)
- USP54 (ubiquitin specific peptidase 54)
- USP7 (ubiquitin specific peptidase 7)
- USP8 (ubiquitin specific peptidase 8)
- USP9X (ubiquitin specific peptidase 9 X-linked)
- USPL1 (ubiquitin specific peptidase like 1)
- VCPIP1 (valosin containing protein interacting protein 1)
- YOD1 (YOD1 deubiquitinase)
- ZRANB1 (zinc finger RANBP2-type containing 1)

Identifier: GO:0070646
Parent terms: is a protein modification by small protein conjugation or removal
Child terms with annotated genes: protein deneddylation (9); protein deubiquitination (88); protein desumoylation (9)
